Term: ICD10:M913
Species: Homo sapiens
Database: DISEASES (Jensen lab), knowledge channel; confidence from 1 to 5

Genes annotated directly (1):
- COL2A1 (collagen type II alpha 1 chain): confidence 5, MedlinePlus
